Organism: Homo sapiens
Source: Enrichr library Rummagene kinases
Set type: gene sets mined from supplementary tables of open-access papers
Resource: https://rummagene.com/

Genes (19):
BRCA2 RUNX1 ASXL1 ARID4A AKT2 AKT3 BMAL1 AKT1S1 BMAL2 APC COMMD3-BMI1 ARNT ARNT2 BARD1 BMI1 BRAF AKTIP BRD2 BCL2

Gene set: PMC5414291-13045 2017 472 MOESM1 ESM.docx-1-AKT1 AKT1
Study: PMC5414291
